localization within membrane
Xenopus tropicalis, Gene Ontology annotations

Any process in which a substance or cellular entity, such as a protein complex or organelle, is transported to, and/or maintained in, a specific location within a membrane.

Identifier: GO:0051668
Synonyms: establishment and maintenance of localization in membrane; establishment and maintenance of position in membrane; localisation within membrane; localization to membrane
Parent terms: is a cellular localization
Child terms with annotated genes: nuclear pore localization (4); protein localization to membrane (108); establishment of protein localization to membrane (104); vesicle-mediated transport to the plasma membrane (80); receptor diffusion trapping (6)
Aspect: biological process
Evidence codes: IEA electronic annotation

Genes annotated directly (1):
- sec16a (SEC16 homolog A, endoplasmic reticulum export factor): acts upstream of or within, IEA

Further genes annotated to more specific terms (240):
agrn, ank2, ank3, ankrd13c, ankrd16, ankrd55, arfgef2, arfrp1, arl13a, arl13b, arl4c, arl5a, arl5b, arl5c, arl6ip1, asb12.2, atad1, atp13a1, bcs1l, blzf1, c2cd5, cacng2, cacng3, cacng4, cacng5,
cacng7, cacng8, camlg, ccdc93, cep19, chm, cox18, dennd1a, dennd1c, dlg1, dlg2, dlg4, dnz1, duoxa1, efr3a, efr3b, ehbp1, ehbp1l1, ehd1, ehd2, ehd3, ehd4, eipr1, emc10, emc2,
emc3, emc4, emc6, emc7, emc8, emc9, erbin, exoc1, exoc2, exoc4, exoc5, exoc6, exoc6b, exoc8, fads2, flot1, flot2, fyb1, fyb2, get1, get3, get4, gga1, gga3, golga7,
golga7b, golph3, golph3l, gphn, grip1, grip2, hgs, hps6, hycc1, hycc2, itgb1bp1, lamtor1, lhfpl4, llgl1, llgl2, lmna, lmnb1, lmnb2, lmnb3, lmtk2, LOC100489507, LOC100490322, LOC100492058, LOC100497775, LOC101731603,
LOC101731703, LOC116412032, lrrc1, lrrc4, lrrc7, magi2, maip1, micall1, micall2, mmgt1, mrap2, mtx1, mtx2, mtx3, naca, nacad, neto1, neto2, nherf1, nherf2, nherf4, nhsl1, nmt1, nmt2, nomo3,
nsf, nup155, nup54, oxa1l, pacs1, pacs2, pals1, pdzk1, pex19, pex26, pex3, phaf1, pick1, pkp2, pram1, prepl, ptpn23, rab11a, rab11fip3, rab11fip4, rab11fip4l, rab12, rab13, rab14, rab23,
rab27a, rab27b, rab34, rab35, rab35l, rab37, rab3gap2, rab8a, rab8b, ramp1, ramp2, rilpl1, rilpl2, rtp3, rtp3a.3, rtp3b, rtp3d, rtp3e, samm50, scrib, sec61a1, sec61b, sec62, sec63, sgta,
shisa7, snx12, snx17, snx27, snx3, snx30, snx31, snx7, sptbn1, srp14, srp19, srp54, srp68, srp72, srp9, srpra, ssr3, stx3, stxbp5, stxbp5l, sys1, tesc, tm9sf1, tm9sf2, tm9sf3,
tm9sf4, tmem111, tmem147, tmem150a, tnks2, tram1, tram2, trarg1, tspan33, ttc7a, ttc7b, ubl4a, vamp4, vps29, vps35, vps35l, vps37a, vps37b, vps37d, vps50, vps51, vps52, washc1, wdr19, wdr72,
wdr83os, zdhhc1, zdhhc12, zdhhc14, zdhhc15, zdhhc2, zdhhc20, zdhhc21, zdhhc23, zdhhc24, zdhhc3, zdhhc4, zdhhc7, zdhhc9, zfyve27
